# response to DDT

Organism: Rattus norvegicus
Source: Gene Ontology annotations
Aspect: biological process
Evidence codes: IEP expression pattern

Any process that results in a change in state or activity of a cell or an organism (in terms of movement, secretion, enzyme production, gene expression, etc.) as a result of a DDT stimulus. DDT, dichlorodiphenyltrichloroethane, is a chlorinated hydrocarbon pesticide moderately toxic to humans and other animals.

Genes annotated directly (1):
- Ccnb1 (cyclin B1): involved in, IEP PMID:17984292

Identifier: GO:0046680
Parent terms: is a response to insecticide
